# neuron projection extension

Organism: Gallus gallus
Source: Gene Ontology annotations
Aspect: biological process
Evidence codes: IBA biological aspect of ancestor; IEA electronic annotation; IMP mutant phenotype; ISS sequence or structural similarity

Long distance growth of a single neuron projection involved in cellular development. A neuron projection is a prolongation or process extending from a nerve cell, e.g. an axon or dendrite.

Genes annotated directly (2):
- ALCAM (activated leukocyte cell adhesion molecule): involved in, IMP PMID:1873027
- FLRT3 (fibronectin leucine rich transmembrane protein 3): involved in, ISS; IEA

Genes annotated directly: involved in, IEA (7):
- BSG (basigin)
- CPNE1 (copine 1)
- CTNNB1 (catenin beta 1)
- FLRT1 (fibronectin leucine rich transmembrane protein 1)
- IMPACT (impact RWD domain protein)
- PRICKLE1 (prickle planar cell polarity protein 1)
- S100B (S100 calcium binding protein B)

Genes annotated directly: involved in, IBA (4):
NRN1, NRN1L, TNN, TP53TG5

Further genes annotated to more specific terms (18):
- SLIT2 (slit guidance ligand 2)
- CYFIP1 (cytoplasmic FMR1 interacting protein 1)
- NRP2 (neuropilin 2)
- SLIT3 (slit guidance ligand 3)
- SEMA5B (semaphorin 5B)
- SLIT1 (slit guidance ligand 1)
- DCLK1 (doublecortin like kinase 1)
- CYFIP2 (cytoplasmic FMR1 interacting protein 2)
- SEMA5A (semaphorin 5A)
- MYO10L (myosin-X-like)
- ULK2 (unc-51 like autophagy activating kinase 2)
- C9orf72 (C9orf72-SMCR8 complex subunit homolog)
- SSNA1L (SS nuclear autoantigen 1 like)
- EDN2 (endothelin 2)
- LLPH (LLP homolog, long-term synaptic facilitation factor)
- A0A8V0Z6U3
- EDN3 (endothelin 3)
- ULK1 (unc-51 like autophagy activating kinase 1)

Identifier: GO:1990138
Synonyms: neuron process extension; neuron protrusion extension; neuronal cell projection extension
Parent terms: is a developmental cell growth; is a developmental growth involved in morphogenesis; part of neuron projection morphogenesis
Child terms with annotated genes: axon extension (16); dendrite extension (4); sympathetic neuron projection extension (2)
